Organism: Candida albicans SC5314
Source: Gene Ontology annotations
Aspect: molecular function
Evidence codes: IBA biological aspect of ancestor

Genes annotated directly (1):
- FDH3: enables, IBA

GO term: S-(hydroxymethyl)glutathione dehydrogenase [NAD(P)+] activity
Catalysis of the reaction: S-(hydroxymethyl)glutathione + NAD(P)+ = S-formylglutathione + NAD(P)H + H+.
Identifier: GO:0051903
Parent terms: is a oxidoreductase activity, acting on the CH-OH group of donors, NAD or NADP as acceptor
